RAMAC (Homo sapiens): relations recorded in curated interaction databases

RAMAC interacts with AKAP8L (IntAct/BioGRID) [PMID 32296183]; BAG4 (IntAct/BioGRID) [PMID 32296183]; BPIFA1 (IntAct/BioGRID) [PMID 32296183]; C10orf55 (IntAct/BioGRID) [PMID 32296183]; CAND1 (IntAct/BioGRID) [PMID 21145461]; COPS5 (IntAct/BioGRID) [PMID 21145461]; CUL2 (IntAct/BioGRID) [PMID 21145461]; CUL3 (IntAct/BioGRID) [PMID 21145461]; CUL4B (IntAct/BioGRID) [PMID 21145461]; CYSRT1 (IntAct/BioGRID) [PMID 32296183]; DAB1 (IntAct/BioGRID) [PMID 25416956]; DAZAP2 (IntAct/BioGRID) [PMID 32296183]; DMRTB1 (IntAct/BioGRID) [PMID 32296183]; DNAH9 (BioGRID) [PMID 26344197]; E2F4 (BioGRID) [PMID 35253629]; EIF1AX (BioGRID) [PMID 33961781]; EXOC7 (BioGRID) [PMID 26344197]; FAM168B (IntAct/BioGRID) [PMID 32296183]; FOXI1 (IntAct/BioGRID) [PMID 32296183]; GNA13 (BioGRID) [PMID 33961781]; GNG10 (BioGRID) [PMID 33961781]; GOLGA2 (IntAct/BioGRID) [PMID 32296183]; HCFC2 (BioGRID) [PMID 33961781]; HNF4A (BIND) [PMID 14988562]; HNRNPH1 (IntAct/BioGRID) [PMID 32296183].
RAMAC interacts with HNRNPK (IntAct/BioGRID) [PMID 32296183]; HSP90AA1 (IntAct/BioGRID) [PMID 26496610]; INCA1 (IntAct/BioGRID) [PMID 25416956, 32296183]; KPNA1 (BioGRID) [PMID 33961781, 35271311]; KPNA6 (BioGRID) [PMID 35271311]; KRT15 (IntAct/BioGRID) [PMID 32296183]; KRT31 (IntAct/BioGRID) [PMID 25416956, 32296183]; KRT33B (IntAct/BioGRID) [PMID 32296183]; KRTAP1-3 (IntAct/BioGRID) [PMID 32296183]; KRTAP8-1 (IntAct/BioGRID) [PMID 32296183]; LZTS2 (IntAct/BioGRID) [PMID 25416956]; MAGED1 (IntAct/BioGRID) [PMID 32296183]; MAPK1IP1L (IntAct/BioGRID) [PMID 32296183]; MYC (BioGRID) [PMID 35013218, 36424410]; MYCN (BioGRID) [PMID 35013218]; NAF1 (IntAct/BioGRID) [PMID 32296183]; NAGK (BioGRID) [PMID 33961781]; NIF3L1 (BioGRID) [PMID 33961781]; OXER1 (IntAct/BioGRID) [PMID 32296183]; PAK3 (BioGRID) [PMID 33961781]; PEA15 (BioGRID) [PMID 24710276]; PHB1 (BioGRID) [PMID 27025967]; PLCB3 (BioGRID) [PMID 33961781]; PLEKHA4 (BioGRID) [PMID 31091453]; PLSCR1 (IntAct/BioGRID/HPRD) [PMID 16189514].
RAMAC interacts with PLSCR4 (IntAct/BioGRID) [PMID 32296183]; POU2AF1 (IntAct/BioGRID) [PMID 32296183]; PRR3 (IntAct/BioGRID) [PMID 32296183]; PSMA3 (IntAct/BioGRID) [PMID 25416956]; RAF1 (BioGRID) [PMID 36244648]; RBM42 (BioGRID) [PMID 26344197]; RBMX (IntAct/BioGRID/HPRD) [PMID 16189514]; RBMY1F (IntAct/BioGRID) [PMID 25416956]; RBMY1J (IntAct/BioGRID) [PMID 25416956]; RBPMS (IntAct/BioGRID/HPRD) [PMID 16189514]; RHOXF2 (IntAct/BioGRID/HPRD) [PMID 16189514]; RINT1 (IntAct/BioGRID) [PMID 32296183]; RNMT (IntAct/BioGRID) [PMID 28514442, 30021884, 32296183, 33961781]; RP2 (BioGRID) [PMID 33961781]; SF3B4 (IntAct/BioGRID) [PMID 32296183]; SNRPC (IntAct/BioGRID) [PMID 32296183]; TEKT3 (IntAct/BioGRID) [PMID 32296183]; TEKT4 (IntAct/BioGRID) [PMID 32296183]; THOC2 (IntAct/BioGRID) [PMID 26496610]; TNS2 (IntAct/BioGRID) [PMID 32296183]; TP53BP1 (IntAct/BioGRID) [PMID 29656893]; TRIM23 (IntAct/BioGRID) [PMID 25416956, 32296183]; TRIM27 (IntAct/BioGRID) [PMID 25416956]; TRIM42 (IntAct/BioGRID) [PMID 25416956]; TSNAX (IntAct/BioGRID) [PMID 26496610].
RAMAC interacts with USP54 (IntAct/BioGRID) [PMID 32296183]; USP9Y (BioGRID) [PMID 33961781]; VPS37C (IntAct/BioGRID) [PMID 32296183]; WWOX (IntAct/BioGRID) [PMID 32296183]; ZRANB1 (BioGRID) [PMID 35944360].